Relations of Homo sapiens SDK1 in MSigDB transcription factor motif sets, through Pathway Commons

SDK1 has its expression controlled by CEBPD; ESRRA; FOXO4; MAX; MYC; OR5I1; SF1; SP1; TCF3.